# coronary vasculature morphogenesis (GO:0060977)

Organism: Danio rerio
Source: FishEnrichr library GO Biological Process GeneRIF
Set type: genes linked to the term through PubMed papers that mention both

Genes (10):
mir126a, ntn1b, actc2, cyp26a1, flt1, cyp26c1, vegfaa, dre-mir-21-1, klf2a, ntn1a
